# NANOG (Nanog homeobox)

Organism: Homo sapiens
Source: ChEA3, Enrichr query co-occurrence library
Content: the 300 genes that most often appear with the factor in gene lists submitted for enrichment analysis

Co-occurring genes (299):
POU5F1, SOX2, ZFP42, CRIPTO, KLF4, PRDM14, SALL4, MYCN, MYC, LIN28A, CXXC1, NCOA3, MYBL2, L1TD1, AURKB, TET1, DPPA4, EGR1, MYB, GDF3, ZIC3, ESRRB, BHLHE40, PHC1, FOS,
NR5A2, DNMT3B, TBX3, FZR1, SLC2A3, LEFTY2, NODAL, KLF2, OTX2, LEFTY1, KIT, JARID2, FGF4, CHEK2, DLEC1, FGFR1, KLF5, ALPL, TGIF1, ETV4, DPPA2, HOOK2, SLC7A3, UPP1, DDR2,
ZSCAN10, CXCL10, KDR, SFRP2, TINAGL1, TEAD4, CCN2, PLPPR3, GATA3, LRIG1, EPCAM, STAT3, REST, VSIG2, FOXD3, COBL, TRIM71, TFAP2C, CD9, CCND1, ZIC2, PMAIP1, MME, DPPA3, CDKN1A,
PPARG, NR0B1, ETV5, CACNA1A, IFITM1, SALL1, ZFP57, IGFBP2, SGK1, CDH15, PDPK1, CXCR4, JUN, GLDC, TFCP2L1, POLR1B, EOMES, HOOK1, TUBB2B, SFRP1, PIPOX, PROM1, RUNX1, TCL1A, UTF1,
ID1, ESR1, LCK, FOXH1, GLI2, APOE, RBPJ, PXDN, TERF1, ETS1, LRRC2, SEMA6A, GATA4, TP53, HNF4A, CCND2, LONP1, HSPB1, ACTA1, GABRB3, KDM5B, REXO2, PODXL, SOX9, CXCL12,
TRIML2, RBPMS2, JAM2, PTP4A3, TCF7L1, FN1, GBX2, E2F1, GPC4, DUSP6, BMP4, CKB, SMAD7, STAT1, FOXA2, FOXO1, ERBB3, TXNIP, GATA2, F2RL1, CYP26A1, FZD5, FGF13, CNMD, PDPN,
EFNA2, SMAD3, EGR2, NID2, HMGA1, FGFR2, HEY2, HELLS, PTGS2, GATD3, SPI1, FZD7, GLI1, EZH2, BMP7, CRABP1, CCL2, SOAT2, TRIM28, CLDN4, LAMC2, PDGFRA, BIRC5, ATF3, PAX6,
AKR1B1, PRDM1, KRT18, CLDN6, MTF2, SOX15, RNF125, CDX2, GFPT2, EPHA2, SOX11, VEGFA, SERPINE1, BRCA1, NR6A1, BCL11A, CCNB1, PIM2, GRHL2, FOSL1, MREG, UCHL1, PECAM1, EPAS1, BCL3,
PKN1, GJA1, ETV1, SP1, AASS, HESX1, KRT8, POLR2D, LEF1, POLR1G, DNMT3L, IRF1, ELF3, CYP2S1, NOTCH1, THBS1, IGF2BP1, LGALS3, FBXO15, CDK1, ZEB1, SOCS2, SPIC, HHAT, SNAI1,
CEBPB, STMN2, ELAVL2, THY1, SIRT1, IGFBP3, GATA6, GDF15, CPA4, LPAR1, FOXM1, SHISA2, ID3, LIN28B, SPRY4, PARP1, ESRP1, IL6, LGALS12, E2F3, CD44, HSP90AA1, FST, NR3C1, JUNB,
CREB1, NR5A1, PDGFA, SPARC, LPL, HIF1A, KLF9, DKK1, AKAP12, GAL, RCOR2, GPC3, ID4, LRRC34, SLC15A1, VRTN, SOCS3, TNFRSF8, SLCO4C1, CCN1, MORC1, ASS1, MSH6, RARA, MMP9,
GJB3, FOXP1, RRM2, EDN1, TGFBI, FZD9, HMGA2, AQP3, THBS2, DMRT1, MITF, MT2A, DDIT4, PBX1, VIM, MLF2, CA2, FOXO3, USP44, DSG2, SGK3, WNT5A, EP300, SALL3
